regulation of endopeptidase activity (GO:0052548)
Caenorhabditis elegans, WormEnrichr library GO Biological Process GeneRIF

Set type: genes linked to the term through PubMed papers that mention both

Genes (19):
- ced-3 (Cell death protein 3 subunit p17)
- rfp-1 (E3 ubiquitin-protein ligase bre-1)
- atfs-1 (Stress activated transcription factor atfs-1)
- rpl-37A (Large ribosomal subunit protein eL43)
- gon-1 (A disintegrin and metalloproteinase with thrombospondin motifs gon-1;Peptidase M12B domain-containing protein)
- emb-9 (Collagen alpha-1(IV) chain)
- rpn-6.1 (putative 26S proteasome regulatory subunit rpn-6.1)
- fbl-1 (Fibulin-1)
- xbp-1 (X-box-binding protein 1)
- elt-2 (Transcription factor elt-2)
- skn-1 (BZIP domain-containing protein;Protein skinhead-1)
- eif-3.K (Eukaryotic translation initiation factor 3 subunit K)
- daf-2 (Insulin-like receptor subunit beta;Protein kinase domain-containing protein;receptor protein-tyrosine kinase)
- clp-1 (Calpain clp-1)
- wdr-23 (DDB1- and CUL4-associated factor 11 homolog)
- mrg-1 (Mortality factor related protein 1)
- sep-1 (Separin homolog sep-1)
- fsn-1 (F-box/SPRY domain-containing protein 1)
- daf-16 (Forkhead box protein O)
